Compound: golidocitinib
Species: Homo sapiens
Database: Probes & Drugs

Targets (4):
- JAK1 (Janus kinase 1): inhibitor; biochemical pActivity 7.15; cellular pActivity 7.09; drug target
- JAK2 (Janus kinase 2): inhibitor; biochemical pActivity 4.82; cellular pActivity 6.21
- JAK3 (Janus kinase 3): biochemical pActivity 4.52; cellular pActivity 5.72
- TYK2 (tyrosine kinase 2): inhibitor; biochemical pActivity 5.55
